error-free translesion synthesis
Macaca mulatta, Gene Ontology annotations

The conversion of DNA-damage induced single-stranded gaps into large molecular weight DNA after replication by using a specialized DNA polymerase or replication complex to insert a defined nucleotide across the lesion. This process does not remove the replication-blocking lesions but does not causes an increase in the endogenous mutation level. For S. cerevisiae, RAD30 encodes DNA polymerase eta, which incorporates two adenines. When incorporated across a thymine-thymine dimer, it does not increase the endogenous mutation level.

Identifier: GO:0070987
Parent terms: is a translesion synthesis
Aspect: biological process
Evidence codes: IBA biological aspect of ancestor; IEA electronic annotation

Genes annotated directly (3):
- LOC719262: involved in, IEA
- POLDIP2 (DNA polymerase delta interacting protein 2): involved in, IEA; IBA
- REV1 (REV1 DNA directed polymerase): involved in, IBA
